Organism: Mus musculus
Source: Mouse Genome Informatics, Mammalian Phenotype annotations of single-gene genotypes

Genes whose perturbation gives this phenotype (16):
- Ap3m2 (adaptor-related protein complex 3, mu 2 subunit): Ap3m2<tm1Ohno>/Ap3m2<tm1Ohno> PMID:15492041
- Cacna2d2 (calcium channel, voltage-dependent, alpha 2/delta subunit 2): Cacna2d2<du>/Cacna2d2<du> PMID:17320843
- Cdh2 (cadherin 2): Cdh2<em1Obir>/Cdh2<em1Obir> PMID:34702855
- Chrna4 (cholinergic receptor, nicotinic, alpha polypeptide 4): Chrna4<tm1.2Tmcg>/Chrna4<tm1.2Tmcg> PMID:21795541
- Clta (clathrin light chain A): Clta<tm1.2Fmb>/Clta<tm1.2Fmb> PMID:32907943
- Dlg4 (discs large MAGUK scaffold protein 4): Dlg4<tm1.1Tdoi>/Dlg4<tm1.1Tdoi> PMID:23268962
- Eef1a2 (eukaryotic translation elongation factor 1 alpha 2): Eef1a2<wst>/Eef1a2<wst> PMID:15835265
- Nos3 (nitric oxide synthase 3, endothelial cell): Nos3<tm1Plh>/Nos3<tm1Plh> PMID:9692709
- Prmt8 (protein arginine N-methyltransferase 8): Prmt8<tm1d(EUCOMM)Wtsi>/Prmt8<tm1d(EUCOMM)Wtsi> PMID:26665171
- Slc32a1 (solute carrier family 32 (GABA vesicular transporter), member 1): Slc32a1<tm1Bros>/Slc32a1<tm1Bros> PMID:16701208
- Slc6a3 (solute carrier family 6 (neurotransmitter transporter, dopamine), member 3): Slc6a3<tm2Mca>/Slc6a3<tm2Mca> PMID:11172062
- Syt2 (synaptotagmin II): Syt2<tm1Sud>/Syt2<tm1Sud> PMID:17192432
- Tac2 (tachykinin 2): Tac2<em1Ysfk>/Tac2<em1Ysfk> PMID:31405606
- Uchl1 (ubiquitin carboxy-terminal hydrolase L1): Uchl1<tm1Dgen>/Uchl1<tm1Dgen> PMID:20080621
- Unc13a (unc-13 homolog A): Unc13a<tm1Bros>/Unc13a<tm1Bros> PMID:12070347
- Vamp2 (vesicle-associated membrane protein 2): Vamp2<tm1Sud>/Vamp2<tm1Sud> PMID:11691998

Further genes annotated to more specific terms (9):
- Adgrl1 (adhesion G protein-coupled receptor L1)
- Nos1 (nitric oxide synthase 1, neuronal)
- Sstr1 (somatostatin receptor 1)
- Snap25 (synaptosomal-associated protein 25)
- Tafa5 (TAFA chemokine like family member 5)
- Slc17a8 (solute carrier family 17 (sodium-dependent inorganic phosphate cotransporter), member 8)
- Nrxn1 (neurexin I)
- Gdi1 (GDP dissociation inhibitor 1)
- Mapk8ip2 (mitogen-activated protein kinase 8 interacting protein 2)

Phenotype: decreased neurotransmitter release
reduced production or release of endogenous signaling molecules normally secreted by neurons that alter the behavior of neurons or effector cells
Identifier: MP:0003990
Synonyms: reduced neurotransmitter release
Parent terms: is a abnormal neurotransmitter secretion
Child terms with annotated genes: decreased synaptic glutamate release (9)
